Organism: Mus musculus
Source: CellMarker 2.0
Tissue: Connective tissue
Condition: normal

Marker genes (9):
- ST-2: experiment (PMID 32049054)
- Cma1 (chymase 1, mast cell): experiment (PMID 32049054)
- Mcpt4 (mast cell protease 4): experiment (PMID 32049054)
- Cpa3 (carboxypeptidase A3, mast cell): experiment (PMID 32049054)
- MCPT11: experiment (PMID 32049054)
- Tpsb2 (tryptase beta 2): experiment (PMID 32049054)
- Kit (Kit proto-oncogene receptor tyrosine kinase): reported as CD117; experiment (PMID 32049054)
- Ctsg (cathepsin G): experiment (PMID 32049054)
- Heca (hdc homolog, cell cycle regulator): reported as HDC; experiment (PMID 32049054)

Cell type: Mast cell, Connective tissue
Cell Ontology: CL:0000097
Papers: Human Mast Cell Proteome Reveals Unique Lineage, Putative Functions, and Structural Basis for Cell Ablation. Immunity 2020 (PMID 32049054)
